GO term: proton motive force-driven ATP synthesis
Species: Sus scrofa
Database: Gene Ontology annotations
Description: The chemical reactions and pathways resulting in the formation of ATP driven by transport of protons across a membrane to generate an electrochemical gradient (proton-motive force).
Identifier: GO:0015986
Parent terms: is a ATP biosynthetic process
Child terms with annotated genes: proton motive force-driven mitochondrial ATP synthesis (15)
Aspect: biological process
Evidence codes: IBA biological aspect of ancestor; IEA electronic annotation; ISS sequence or structural similarity

Genes annotated directly (3):
- ATP5MC1 (ATP synthase membrane subunit c locus 1): involved in, IEA; IBA; ISS
- ATP5F1A (ATP synthase F1 subunit alpha): involved in, IEA; ISS; IBA
- ATP6 (ATP synthase F0 subunit 6): involved in, IEA; ISS; IBA

Genes annotated directly: involved in, IEA; IBA (7):
F1SMF9, ATP5MC2, ATP5MC3, ATP5F1C, LOC100519871, ATP5PB, A0A8D0RAI5

Genes annotated directly: involved in, IEA (19):
A0A4X1VAU5, A0A287BN31, A0A8W4FN03, ATP5F1B, A0A8W4FIE7, ATP5ME, A0A287A2B0, A0A287ANB6, A0A287BQK5, ATP5MG, ATP5PF, A0A287BMJ3, ATP5F1D, A0A8W4FHQ9, ATP5PO, ATP8, A0A8W4F7J4, K7GS22, ATP5PD

Further genes annotated to more specific terms (3):
A0A8W4F7B9 MIMS2 STOML2
